Gene set: KCNK10
Species: Homo sapiens
Database: Harmonizome dataset Pathway Commons Protein-Protein Interactions
Description: potassium channel, two pore domain subfamily K, member 10. The protein encoded by this gene belongs to the family of potassium channel proteins containing two pore-forming P domains. This channel is an open rectifier which primarily passes outward current under physiological K+ concentrations, and is stimulated strongly by arachidonic acid and to a lesser degree by membrane stretching, intracellular acidification, and general anaesthetics. Several alternatively spliced transcript variants encoding different isoforms have been identified for this gene. [provided by RefSeq, Sep 2008] (NCBI Entrez Gene Database, 54207)
Link: http://www.ncbi.nlm.nih.gov/gene/54207
Set type: interacting protein
Association: protein-protein associations from low-throughput or high-throughput protein-protein interaction data
Measurement: association by data aggregation

Genes (2):
PPP1CA, UBC
